# Depressed Bipolar I Disorder

Organism: Homo sapiens
Source: Harmonizome dataset DisGeNET Gene-Disease Associations
Set type: disease
Association: gene-disease associations curated from genetic association studies
Measurement: genetic association by data aggregation from genome-wide association and other genetic association studies

Genes (34):
ANKHD1, CACNA2D2, ASTN2, PRSS36, MRPL33, ANKHD1-EIF4EBP3, FADS2, STK4, ITIH4, MAPK8IP1, PACS1, FSTL5, MYO16, MAD1L1, ANKS1B, NCAN, SLC25A17, KDM3B, CNNM3, FADS1, WDR49, ANKRD23, KCNG1, RPS6KA2, ATP2A2,
AK5, ANK3, CADM2, ZSCAN2, CACNA1C, MACROD2, PARP10, BABAM2, SYNE1

Link: https://www.disgenet.org/browser/0/1/0/C0236773
